Organism: Mus musculus
Source: miEAA, miRPathDB GO Biological process mature

microRNAs (1):
mmu-miR-3062-5p

microRNA set: diol biosynthetic process
